GO term: vasoconstriction
Species: Homo sapiens
Database: Gene Ontology annotations
Description: A decrease in the diameter of blood vessels, especially arteries, due to constriction of smooth muscle cells that line the vessels, and usually causing an increase in blood pressure.
Identifier: GO:0042310
Synonyms: negative regulation of blood vessel size
Parent terms: is a blood vessel diameter maintenance
Child terms with annotated genes: norepinephrine-epinephrine vasoconstriction involved in regulation of systemic arterial blood pressure (1); vascular associated smooth muscle contraction (11)
Aspect: biological process
Evidence codes: IBA biological aspect of ancestor; IDA direct assay; IEA electronic annotation; IMP mutant phenotype; TAS traceable author statement

Genes annotated directly (8):
- CRP (C-reactive protein): acts upstream of or within, IDA (occurs in endothelial cell) PMID:24141169; IMP (has input UniProtKB:Q9TTK7; has input UniProtKB:Q9TTK7) PMID:24141169
- EDN1 (endothelin 1): involved in, IDA PMID:11410113; IDA PMID:2649896; IEA
- EDN2 (endothelin 2): involved in, IDA PMID:2649896; IDA PMID:8982507
- EDN3 (endothelin 3): involved in, IDA PMID:2649896; IDA PMID:8982507
- EDNRA (endothelin receptor type A): involved in, IMP PMID:8982507; IEA; IBA
- EDNRB (endothelin receptor type B): involved in, IMP PMID:8982507; IEA; IBA
- HTR2B (5-hydroxytryptamine receptor 2B): involved in, IMP PMID:15625277; IEA
- KEL (Kell metallo-endopeptidase (Kell blood group)): involved in, TAS PMID:15769748

Genes annotated directly: involved in, IEA (5):
BDKRB2, HTR1D, HTR1B, SLC6A4, HTR7

Further genes annotated to more specific terms (7):
- ADRA1A (adrenoceptor alpha 1A)
- CD38 (CD38 molecule)
- HTR2A (5-hydroxytryptamine receptor 2A)
- MYL9 (myosin light chain 9)
- PIK3C2A (phosphatidylinositol-4-phosphate 3-kinase catalytic subunit type 2 alpha)
- RAP1GDS1 (Rap1 GTPase-GDP dissociation stimulator 1)
- SLC8A1 (solute carrier family 8 member A1)
